Transcription factor: ZNF223 (zinc finger protein 223)
Species: Homo sapiens
Database: ChEA3 tissue library, pancreas
Content: genes co-expressed with the factor in samples of this tissue

Co-expressed genes (300):
SLC25A14, IFT52, PEX2, ZNF823, RP11-80H18.3, SEC22A, BCAS2, ZNF155, LIAS, PRMT9, SPIN2B, IMMP2L, MRPL50, ORMDL1, ZNF502, APTX, MED7, ZNF77, ZNF565, CCNH, DNAJC28, ANAPC13, COMMD10, ANKRA2, SMIM7,
YAE1, MORN2, C1D, PHOSPHO2, ALKBH1, CISD2, TAF9, LYRM2, SELENOT, ZNF136, ANAPC10, ACP1, ZNF226, RLN2, ELAC1, CRBN, ZNF709, CBY1, DUSP11, GET1, ZNG1A, MFSD8, DRG1, TRIM61, NDUFA5,
PFDN1, KANSL2, TMEM242, RTCB, ADPRM, SDF2, CLUL1, ZNHIT3, SRP19, C3orf38, YIPF5, RNFT1, ZCCHC10, TASP1, ABCA11P, CGRRF1, ZNG1E, COX11, ACTR6, AASDH, TMCO1, TXNDC9, C4orf33, NKIRAS1, ISOC1,
ZNG1B, OSTC, COQ3, ZNF610, ZNF563, PEX13, TAFA2, ZNF627, TMEM60, RCHY1, BUD23, TUBD1, ZNF140, ZNF443, MRPL40, CIBAR1, PEX7, BBS12, VDAC3, TRIAP1, RPL23AP53, THUMPD2, ZNF559-ZNF177, SKIC8, BET1,
KRABD4, RBM11, SS18L2, ASF1A, POLR2K, KLHL20, TBPL1, DHRS7B, MOB4, CHCHD7, TAF11, HFM1, XTBD1, HIGD1A, EAPP, JKAMP, MRPS23, BBS4, DYNC2LI1, PRKRA, PET117, RBM48, NIF3L1, SRP9, ZNF559,
MRPL13, ACTG1P1, RARS2, DPCD, RP1-22N22.1, CDC26, RPL10P15, AGA, SH3BGR, POLR2G, NCK1, UBB, SELENOK, TMEM17, ZNF830, PACRG, SMIM11B, KRT222, RPS18P9, ATP6V1H, TRAM1L1, RIDA, SRI, RBM45, PCMT1,
GLOD4, IER3IP1, MAD2L1BP, ZNF253, PRORSD1P, HARBI1, HSP90AA5P, C14orf119, C2orf15, CRYZL1, UFSP2, NIPSNAP3A, ATG12, COMMD8, DCTN6, TMEM68, ZNF596, FUCA2, NGDN, KBTBD6, TMEM50B, TTC5, VPS25, MCEE, KCTD6,
TMEM38B, PSMB1, BEX4, GRPEL1, LSM1, HELQ, TEFM, MTND2P5, DECR1, CIAPIN1, TATDN3, GNG10, YIPF7, PKIB, LAMTOR3, NFU1, PSMB5, PEX3, DPM1, GIN1, ZNF222, TAFA4, SCOC, ZNF599, SLC25A26,
TMEM14A, PIGC, POLR1F, COPS8, RPL26L1, MYL6P1, UNC50, BBS7, TMEM230, ZNF852, RP11-1084J3.3, MLF1, DYNLT1, MDH1, COPS3, EEF1E1, GSTA4, NSMCE2, CHCHD2P9, OSGEPL1, ZCCHC18, MED6, RP11-2H8.4, ZC2HC1A, FSAF1,
PSMD10, NDUFS4, GEMIN7, SAR1A, SPAG16, GSKIP, KGD4, PIERCE1, ECI2, CIMIP2A, SDHAF2, DHX40P1, C1GALT1C1, NME5, RPS10P2, HDHD2, CTD-2384B9.1, SLC35B1, STAG3L4, TRMT11, COA5, PYURF, NDUFAF1, C2orf76, RAB9A,
LYSET, SMIM20, FKBP7, CDC37L1, BTD, GPR22, ZNF816-ZNF321P, RPL7P52, RRAGB, SRSF7, ARL14EP, IQCC, TRMT61B, MRPS18C, DPY30, RMND1, MPC1, ATP5PB, MRM2, RP11-275F13.3, WDR83OS, NTAQ1, ZNF607, MRPL47, RAB18,
ING3, IFT56, ATP5F1A, AC145141.1, SNRPN, CETN2, TIMM17A, MRPL22, TCEAL8, MED10, CNOT7, TRIM13, PIGF, OXSM, AK6, ZNF547, HIBCH, ATP6V1G1, RP11-314A15.2, IFT22, ZC2HC1C, ARG2, ZNF287, SETD9, RNF7
